Organism: Homo sapiens
Source: Enrichr library Rare Diseases GeneRIF Gene Lists
Set type: genes associated with a disease
Resource: https://www.ncbi.nlm.nih.gov/gene/about-generif

Genes (14):
KCNJ10, TSHR, SLC26A3, TPO, GJB2, ANO1, HSPA4, RNF5, FOXI1, SLC26A2, SLC26A4, SLC5A5, DNAJC14, BRAF

Gene list: Pendred syndrome
